epithelial cell differentiation involved in mammary gland alveolus development (GO:0061030)
Rattus norvegicus, miEAA, GO Annotations indirect mature

microRNAs (2):
rno-miR-206-3p, rno-miR-433-3p
